SLC38A7
Homo sapiens, miEAA, miRTarBase mature

microRNAs (111):
hsa-let-7a-5p, hsa-let-7b-5p, hsa-let-7c-5p, hsa-let-7d-5p, hsa-let-7e-5p, hsa-let-7f-5p, hsa-let-7g-5p, hsa-let-7i-5p, hsa-miR-1271-3p, hsa-miR-1273h-5p, hsa-miR-141-5p, hsa-miR-149-3p, hsa-miR-193b-5p, hsa-miR-19a-5p, hsa-miR-19b-1-5p, hsa-miR-19b-2-5p, hsa-miR-202-3p, hsa-miR-204-5p, hsa-miR-211-5p, hsa-miR-214-5p, hsa-miR-29a-5p, hsa-miR-30a-5p, hsa-miR-30b-3p, hsa-miR-30b-5p, hsa-miR-30c-1-3p,
hsa-miR-30c-2-3p, hsa-miR-30c-5p, hsa-miR-30d-5p, hsa-miR-30e-5p, hsa-miR-3122, hsa-miR-3170, hsa-miR-3187-3p, hsa-miR-323a-5p, hsa-miR-3658, hsa-miR-3689a-3p, hsa-miR-3689b-3p, hsa-miR-3689c, hsa-miR-3913-5p, hsa-miR-3920, hsa-miR-3929, hsa-miR-411-5p, hsa-miR-4291, hsa-miR-4310, hsa-miR-4423-5p, hsa-miR-4435, hsa-miR-4458, hsa-miR-4477a, hsa-miR-4478, hsa-miR-4500, hsa-miR-450a-1-3p,
hsa-miR-4524a-3p, hsa-miR-4524b-3p, hsa-miR-4639-3p, hsa-miR-4662a-3p, hsa-miR-4701-5p, hsa-miR-4721, hsa-miR-4728-5p, hsa-miR-4755-3p, hsa-miR-4755-5p, hsa-miR-4781-3p, hsa-miR-485-5p, hsa-miR-5002-5p, hsa-miR-5006-3p, hsa-miR-516a-5p, hsa-miR-541-3p, hsa-miR-548s, hsa-miR-550a-3-5p, hsa-miR-550a-5p, hsa-miR-588, hsa-miR-615-3p, hsa-miR-623, hsa-miR-6501-5p, hsa-miR-6513-5p, hsa-miR-6514-3p, hsa-miR-654-5p,
hsa-miR-665, hsa-miR-6741-5p, hsa-miR-6748-5p, hsa-miR-6769a-5p, hsa-miR-6769b-5p, hsa-miR-6779-5p, hsa-miR-6780a-5p, hsa-miR-6785-5p, hsa-miR-6788-5p, hsa-miR-6794-3p, hsa-miR-6799-5p, hsa-miR-6811-3p, hsa-miR-6823-5p, hsa-miR-6832-5p, hsa-miR-6855-5p, hsa-miR-6880-5p, hsa-miR-6883-5p, hsa-miR-6884-5p, hsa-miR-6888-5p, hsa-miR-6890-5p, hsa-miR-6894-5p, hsa-miR-7106-5p, hsa-miR-7154-3p, hsa-miR-7157-5p, hsa-miR-7160-5p,
hsa-miR-7162-3p, hsa-miR-744-3p, hsa-miR-765, hsa-miR-766-5p, hsa-miR-7847-3p, hsa-miR-7856-5p, hsa-miR-7977, hsa-miR-876-3p, hsa-miR-887-5p, hsa-miR-92a-2-5p, hsa-miR-98-5p
